Organism: Caenorhabditis elegans
Source: Alliance of Genome Resources curated wild-type expression

Genes expressed here (1):
- pag-3 (Zinc finger protein GFI1 homolog pag-3): (Nematoda Life Stage, immunohistochemistry) PMID:11923211; (Nematoda Life Stage, in situ reporter) PMID:9169852

Structure: P6.aaa
post-embryonic cell of pedigree P6.aaa
Identifier: WBbt:0007258
Parent terms: is a post-embryonic cell
